NAD+ nucleosidase activity, cyclic ADP-ribose generating
Bos taurus, Gene Ontology annotations

Catalysis of the reaction: NAD+ + H2O = ADP-D-ribose + nicotinamide + H+, in a two step reaction: first an ADP-ribosyl cyclase reaction to synthesise cyclic ADP-ribose, followed by a cyclic ADP-ribose hydrolase reaction to generate (linear) ADP-ribose.

Identifier: GO:0061809
Synonyms: ADP-ribosyl cyclase/cyclic ADP-ribose hydrolase
Parent terms: is a hydrolase activity, hydrolyzing N-glycosyl compounds
Aspect: molecular function
Evidence codes: IBA biological aspect of ancestor; IEA electronic annotation

Genes annotated directly (4):
- BST1 (bone marrow stromal cell antigen 1): enables, IEA; IBA
- CD38 (CD38 molecule): enables, IEA
- LOC101907622 (ADP-ribosyl cyclase/cyclic ADP-ribose hydrolase 1-like): enables, IEA
- SARM1 (sterile alpha and TIR motif containing 1): enables, IEA
